Organism: Homo sapiens
Source: Enrichr library Rummagene signatures
Set type: gene sets mined from supplementary tables of open-access papers
Resource: https://rummagene.com/

Labelled down (10):
AUTS2 BNC2 HSD11B2 LCN2 RPL36A RPL36AL SDC3 SRP14 TGFBR3L ZNF362

Set: PMC8863882-41419 2022 4627 MOESM8 ESM.xlsx-S-table9-down-Gene Expression
Study: PMC8863882
